# L-dopa decarboxylase activity

Organism: Caenorhabditis elegans
Source: Gene Ontology annotations
Aspect: molecular function
Evidence codes: IEA electronic annotation; ISS sequence or structural similarity

Catalysis of the reaction: L-dopa + H+ = CO2 + dopamine.

Genes annotated directly (2):
- bas-1 (Aromatic-L-amino-acid decarboxylase): enables, ISS PMID:15287963
- hdl-1 (putative aromatic-L-amino-acid decarboxylase): enables, IEA

Identifier: GO:0036468
Synonyms: 4-dihydroxyl-L-phenylalanine decarboxylase activity; DDC activity
Parent terms: is a aromatic-L-amino-acid decarboxylase activity
